Disease: Disease Progression
Organism: Rattus norvegicus
Source: Rat Genome Database disease ontology annotations
Evidence codes: ISO sequence orthology
The worsening of a disease over time. This concept is most often used for chronic and incurable diseases where the stage of the disease is an important determinant of therapy and prognosis.
Identifier: DOID:9000918
Synonyms: Disease Exacerbation; Disease Progressions
Parent terms: is a Disease Attributes

Genes annotated directly (212):
- Cebpb: ISO from CTD PMID:34973135
- Epha2: ISO from CTD PMID:21479221
- Abt1 (activator of basal transcription 1): ISO from CTD PMID:21364753
- Cdc25b: ISO from CTD PMID:39180863
- Rrp9: ISO from CTD PMID:21364753
- Rps19: ISO from CTD PMID:21364753
- Il1a: ISO from CTD PMID:27738319
- G3bp1: ISO from CTD PMID:27106762
- Pus1: ISO from CTD PMID:21364753
- Mir346: ISO from CTD PMID:27777383
- Col7a1: ISO from CTD PMID:30381462
- Yap1: ISO from CTD PMID:30703373
- Vcp: ISO from CTD PMID:29693262
- Fgf2: ISO from CTD PMID:12644816
- Abcf2: ISO from CTD PMID:22294766
- Phb1: ISO from CTD PMID:21364753
- Yy1: ISO from CTD PMID:21792014
- Birc2: ISO from CTD PMID:34626302
- Ccr5: ISO from CTD PMID:35072892
- Kras: ISO from CTD PMID:30654191
- Ddb1: ISO from CTD PMID:21364753
- Fas: ISO from CTD PMID:11594583
- Rab27a: ISO from CTD PMID:34291859
- Gja1: ISO from CTD PMID:29180066
- Gstp1: ISO from CTD PMID:21364753
- Hikeshi: ISO from CTD PMID:21364753
- Rig1: ISO from CTD PMID:20170495
- Nfe2l2: ISO from CTD PMID:32621833
- Trap1: ISO from CTD PMID:21364753
- Mir186: ISO from CTD PMID:34291859
- Mrps18b (mitochondrial ribosomal protein S18B): ISO from CTD PMID:21364753
- M6pr: ISO from CTD PMID:21364753
- Lat2: ISO from CTD PMID:32587277
- Sod3: ISO from CTD PMID:16081686
- Prep: ISO from CTD PMID:21364753
- Abcb1a: ISO from CTD PMID:20627363
- Arfgap2: ISO from CTD PMID:21364753
- Ndufv1: ISO from CTD PMID:21364753
- Erbb2: ISO from CTD PMID:10897039
- Cdh2: ISO from CTD PMID:23876460
- Cat: ISO from CTD PMID:10673208
- Egf: ISO from CTD PMID:21794976
- Txnip: ISO from CTD PMID:16081686
- Arg2: ISO from CTD PMID:23424623
- Rac2: ISO from CTD PMID:35331739
- Rps15 (ribosomal protein S15): ISO from CTD PMID:21364753
- Mir196a2: ISO from CTD PMID:27816459
- Tnfsf8: ISO from CTD PMID:11552987
- Abcc6: ISO from CTD PMID:22294766
- Pin1 (peptidylprolyl cis/trans isomerase, NIMA-interacting 1): ISO from CTD PMID:32621833
- Polr3k: ISO from CTD PMID:21364753
- Sympk: ISO from CTD PMID:21364753
- Ctnnb1: ISO from CTD PMID:27738331
- Bgn: ISO from CTD PMID:35234341
- Mir200c: ISO from CTD PMID:19839049
- Cga (glycoprotein hormones, alpha polypeptide): ISO from CTD PMID:10566621
- Mmp2: ISO from CTD PMID:22321834
- Prdx3: ISO from CTD PMID:16081686
- Bmi1: ISO from CTD PMID:24571310
- Myb: ISO from CTD PMID:34626302
- E2f7: ISO from CTD PMID:29754146
- Cops7a (COP9 signalosome subunit 7A): ISO from CTD PMID:21364753
- Fam168a: ISO from CTD PMID:21364753
- Prdx4: ISO from CTD PMID:16081686
- Keap1: ISO from CTD PMID:20124447
- Pdha1: ISO from CTD PMID:21364753
- Mrps11: ISO from CTD PMID:21364753
- Suclg1: ISO from CTD PMID:21364753
- Rap1gap: ISO from CTD PMID:22614916
- Mir99a: ISO from CTD PMID:30026881
- Cnpy2: ISO from CTD PMID:21364753
- Snx5: ISO from CTD PMID:21364753
- Taf15: ISO from CTD PMID:21364753
- Amotl1: ISO from CTD PMID:34480788
- Fgd5: ISO from CTD PMID:34427968
- Myc: ISO from CTD PMID:22321834
- Lamc2: ISO from CTD PMID:30381462
- Epas1: ISO from CTD PMID:26735578
- E2f5: ISO from CTD PMID:29754146
- Idh3b: ISO from CTD PMID:21364753
- Ptov1: ISO from CTD PMID:21364753
- Klk1c10: ISO from CTD PMID:12644816
- Ptpa: ISO from CTD PMID:21364753
- Ubxn1: ISO from CTD PMID:21364753
- Exosc5: ISO from CTD PMID:21364753
- Psmd14: ISO from CTD PMID:30871063
- Aldh7a1: ISO from CTD PMID:21364753
- Urm1: ISO from CTD PMID:21364753
- Abcb4: ISO from CTD PMID:22294766
- Ndufs1: ISO from CTD PMID:21364753
- C1h19orf33: ISO from CTD PMID:35142956
- Rad23a: ISO from CTD PMID:21364753
- Ednra: ISO from CTD PMID:25194819
- Cdkl2: ISO from CTD PMID:25333262
- Tnf (tumor necrosis factor): ISO from CTD PMID:34626302
- Cln3: ISO from CTD PMID:21364753
- Birc3: ISO from CTD PMID:34626302
- Stat1: ISO from CTD PMID:22488367
- Rps21-ps1: ISO from CTD PMID:21364753
- Rpl13: ISO from CTD PMID:21364753
- Sod1: ISO from CTD PMID:29434186
- Egfr (epidermal growth factor receptor): ISO from CTD PMID:20859196
- Tial1: ISO from CTD PMID:27106762
- Abcf1: ISO from CTD PMID:22294766
- Ppp2r1a: ISO from CTD PMID:21364753
- Wdr46 (WD repeat domain 46): ISO from CTD PMID:21364753
- Csta: ISO from CTD PMID:20461718
- Hif1a: ISO from CTD PMID:30381462
- Esrra: ISO from CTD PMID:34524571
- Slc7a5: disease progression, ISO PMID:32359697
- Rnf168: ISO from CTD PMID:34873829
- Apex1: ISO from CTD PMID:21364753
- Mir200b: ISO from CTD PMID:19839049
- Atf2: ISO from CTD PMID:23591579
- Atp7b: ISO from CTD PMID:12216079
- Nt5e: ISO from CTD PMID:34773529
- Mir322: ISO from CTD PMID:27538595
- Mir21: ISO from CTD PMID:27816459
- Crybg1: ISO from CTD PMID:22402438
- Snx27: ISO from CTD PMID:36029209
- Mir145: ISO from CTD PMID:30026881
- Mif: ISO from CTD PMID:34797429
- Vegfb: ISO from CTD PMID:23146280
- Top1: ISO from CTD PMID:30132517
- Ehd1 (EH-domain containing 1): ISO from CTD PMID:35616188
- Rab27b: ISO from CTD PMID:34291859
- Snrpb: ISO from CTD PMID:21364753
- Sod2: ISO from CTD PMID:10673208
- E2f4: ISO from CTD PMID:29754146
- Mir34b: ISO from CTD PMID:30026881
- Cd74: ISO from CTD PMID:34797429
- Amfr: ISO from CTD PMID:9241080
- Rps6: ISO from CTD PMID:21364753
- Bcl2: ISO from CTD PMID:16081686
- Prkab1: ISO from CTD PMID:21364753
- Hoxd10: ISO from CTD PMID:34737577
- Cdh1: ISO from CTD PMID:19839049
- Hdac3: ISO from CTD PMID:34973135
- Cd274: ISO from CTD PMID:27692344
- Il1b: ISO from CTD PMID:34626302
- Il1rap: ISO from CTD PMID:27738319
- Rpl15: ISO from CTD PMID:21364753
- Ptprf: ISO from CTD PMID:21364753
- Bop1 (BOP1 ribosomal biogenesis factor): ISO from CTD PMID:21364753
- Plpp1: ISO from CTD PMID:21364753
- Mir206: ISO from CTD PMID:27538595
- Fat1: ISO from CTD PMID:34390292
- Rrm1: ISO from CTD PMID:21496433
- Ncapg: ISO from CTD PMID:34480403
- Cct7: ISO from CTD PMID:21364753
- Serbp1: ISO from CTD PMID:21364753
- Ccnd1: ISO from CTD PMID:29103775
- E2f2: ISO from CTD PMID:29754146
- Hdac6: ISO from CTD PMID:34524571
- Tp53: ISO from CTD PMID:30381462
- Hoxd11: ISO from CTD PMID:33614284
- Xpc: ISO from CTD PMID:27777383
- Flt1: ISO from CTD PMID:23146280
- Rps26: ISO from CTD PMID:21364753
- Zfp593: ISO from CTD PMID:21364753
- Rela: ISO from CTD PMID:34626302
- Acad8: ISO from CTD PMID:21364753
- Kcnj12: ISO from CTD PMID:34755307
- Abcc1: ISO from CTD PMID:25078270
- Ccne1: ISO from CTD PMID:19385967
- Pa2g4: ISO from CTD PMID:21364753
- Clcn3: ISO from CTD PMID:21364753
- Ing1: ISO from CTD PMID:21364753
- Chek2: ISO from CTD PMID:21364753
- Mir100: ISO from CTD PMID:30026881
- Mrpl13: ISO from CTD PMID:21364753
- Mki67 (marker of proliferation Ki-67): ISO from CTD PMID:29179997
- Zeb1: ISO from CTD PMID:19839049
- Loxl3: ISO from CTD PMID:35841383
- Sp1: ISO from CTD PMID:35072892
- Tert: ISO from CTD PMID:21252717
- Ranbp10: ISO from CTD PMID:21364753
- Abca13: ISO from CTD PMID:22294766
- Cpsf1: ISO from CTD PMID:21364753
- Mmp9 (matrix metallopeptidase 9): ISO from CTD PMID:34626302
- Ctsc: ISO from CTD PMID:21364753
- E2f8: ISO from CTD PMID:29754146
- Kdm1a (lysine demethylase 1A): ISO from CTD PMID:22493729
- Prpf19: ISO from CTD PMID:21364753
- Tmem63a (transmembrane protein 63a): ISO from CTD PMID:21364753
- Abca7: ISO from CTD PMID:22294766
- Esr1: ISO from CTD PMID:20104649
- Hras: ISO from CTD PMID:12082015
- Ndufa2: ISO from CTD PMID:21364753
- Ctsb: ISO from CTD PMID:22287159
- Hnrnpl: ISO from CTD PMID:21364753
- Abcd4 (ATP binding cassette subfamily D member 4): ISO from CTD PMID:22294766
- Naxd: ISO from CTD PMID:21364753
- Srebf2: ISO from CTD PMID:21364753
- Rpl18: ISO from CTD PMID:21364753
- Pten: ISO from CTD PMID:20729295
- Pik3ca: ISO from CTD PMID:29106415
- Yeats2: ISO from CTD PMID:34686948
- Nbas (NBAS subunit of NRZ tethering complex): ISO from CTD PMID:21364753
- Zeb2: ISO from CTD PMID:19839049
- Cd44: ISO from CTD PMID:34626302
- Nop56: ISO from CTD PMID:21364753
- Msln: ISO from CTD PMID:35396937
- Sik2: ISO from CTD PMID:34491613
- Dpagt1 (dolichyl-phosphate N-acetylglucosaminephosphotransferase 1): ISO from CTD PMID:21364753
- Rchy1 (ring finger and CHY zinc finger domain containing 1): ISO from CTD PMID:28191284
- Rxrb: ISO from CTD PMID:21364753
- Apoe: ISO from CTD PMID:24473795
- Erbb3 (erb-b2 receptor tyrosine kinase 3): ISO from CTD PMID:21638049
- Top2a: ISO from CTD PMID:22204715
- Sack1a: ISO from CTD PMID:34931434
- Rasal2: ISO from CTD PMID:34826200
